Organism: Homo sapiens
Source: Harmonizome dataset HMDB Metabolites of Enzymes
Set type: metabolite
Association: protein-metabolite associations by manual literature curation
Measurement: association by literature curation

Genes (30):
- MOGAT3 (monoacylglycerol O-acyltransferase 3)
- DGAT1 (diacylglycerol O-acyltransferase 1)
- PNLIPRP1 (pancreatic lipase related protein 1)
- CPT1A (carnitine palmitoyltransferase 1A)
- CEL (carboxyl ester lipase)
- PNPLA2 (patatin like domain 2, triacylglycerol lipase)
- GPAT3 (glycerol-3-phosphate acyltransferase 3)
- PLIN4 (perilipin 4)
- LPL (lipoprotein lipase)
- LIPA (lipase A, lysosomal acid type)
- PNLIPRP2 (pancreatic lipase related protein 2 (gene/pseudogene))
- APOC2 (apolipoprotein C2)
- DGAT2 (diacylglycerol O-acyltransferase 2)
- PNPLA4 (patatin like domain 4, phospholipase and triacylglycerol lipase)
- PLB1 (phospholipase B1)
- CPT1B (carnitine palmitoyltransferase 1B)
- P4HB (prolyl 4-hydroxylase subunit beta)
- PNPLA3 (patatin like domain 3, 1-acylglycerol-3-phosphate O-acyltransferase)
- CES1 (carboxylesterase 1)
- MTTP (microsomal triglyceride transfer protein)
- PNLIPRP3 (pancreatic lipase related protein 3)
- LIPE (lipase E, hormone sensitive type)
- MOGAT1 (monoacylglycerol O-acyltransferase 1)
- LIPC (lipase C, hepatic type)
- MGLL (monoglyceride lipase)
- CPT2 (carnitine palmitoyltransferase 2)
- MOGAT2 (monoacylglycerol O-acyltransferase 2)
- LIPG (lipase G, endothelial type)
- PNLIP (pancreatic lipase)
- LIPF (lipase F, gastric type)

Set: TG(16:0/18:1(9Z)/18:2(9Z,12Z))[iso6]
Link: http://www.hmdb.ca/metabolites/HMDB05384
